# EPIDEPRIDE

Organism: Homo sapiens
Source: Probes & Drugs

Targets (4):
- DRD2 (dopamine receptor D2): biochemical pActivity 9.57
- ADRA2C (adrenoceptor alpha 2C): biochemical pActivity 8.3
- ADRA2B (adrenoceptor alpha 2B): biochemical pActivity 8.3
- ADRA2A (adrenoceptor alpha 2A): biochemical pActivity 8.3
